double-strand break repair
Rattus norvegicus, Gene Ontology annotations

The repair of double-strand breaks in DNA via homologous and nonhomologous mechanisms to reform a continuous DNA helix.

Identifier: GO:0006302
Parent terms: is a DNA repair
Child terms with annotated genes: double-strand break repair via homologous recombination (128); DNA double-strand break processing (22); double-strand break repair via nonhomologous end joining (54); double-strand break repair via single-strand annealing (7); mitochondrial double-strand break repair (1); double-strand break repair involved in meiotic recombination (20)
Aspect: biological process
Evidence codes: IBA biological aspect of ancestor; IDA direct assay; IEA electronic annotation; ISO sequence orthology; ISS sequence or structural similarity; NAS non-traceable author statement; TAS traceable author statement

Genes annotated directly (27):
- Abraxas1 (abraxas 1, BRCA1 A complex subunit): involved in, ISS; ISO
- Aplf (aprataxin and PNKP like factor): acts upstream of or within, ISO | involved in, IEA; IBA; ISO
- Brca2 (BRCA2, DNA repair associated): acts upstream of or within, ISO | involved in, ISO
- Brcc3dc (BRCA1/BRCA2-containing complex, subunit 3, domain containing): involved in, IBA; IEA
- Ddx1 (DEAD-box helicase 1): involved in, ISS; IEA; ISO
- Ercc1 (ERCC excision repair 1, endonuclease non-catalytic subunit): acts upstream of or within, ISO | involved in, IEA
- Ggn (gametogenetin): acts upstream of or within, ISO | involved in, IEA
- Hmgb1 (high mobility group box 1): involved in, IDA PMID:10866811
- Kat5 (lysine acetyltransferase 5): involved in, ISS; ISO
- Lig4 (DNA ligase 4): acts upstream of or within, ISO | involved in, ISO
- Mad2l2 (mitotic arrest deficient 2 like 2): involved in, ISS; ISO
- Mre11 (MRE11 double strand break repair nuclease): acts upstream of or within, ISO | involved in, IEA; ISO
- Nbn (nibrin): involved in, IEA; ISS; ISO
- Nhej1 (nonhomologous end-joining factor 1): involved in, IEA
- Parp1 (poly (ADP-ribose) polymerase 1): acts upstream of or within, ISO | involved in, ISS; IBA; IEA; ISO
- Prkdc (protein kinase, DNA-activated, catalytic subunit): acts upstream of or within, ISO | involved in, IBA; ISO
- Rad50 (RAD50 double strand break repair protein): involved in, TAS PMID:10908350; IEA; ISS; IBA; 1 more
- Rnf168 (ring finger protein 168): involved in, IEA; ISS; IBA; ISO
- Rnf8 (ring finger protein 8): involved in, IEA; ISS; IBA; ISO
- Smc6 (structural maintenance of chromosomes 6): involved in, IEA
- Smchd1 (structural maintenance of chromosomes flexible hinge domain containing 1): involved in, IEA
- Trip13 (thyroid hormone receptor interactor 13): acts upstream of or within, ISO | involved in, ISS; ISO
- Uimc1 (ubiquitin interaction motif containing 1): involved in, IEA; ISS; IBA; ISO
- Vcp (valosin-containing protein): involved in, ISS; IEA; ISO
- Xrcc4 (X-ray repair cross complementing 4): acts upstream of or within, ISO | involved in, IEA; ISO
- Xrcc5 (X-ray repair cross complementing 5): acts upstream of or within, ISO | involved in, NAS PMID:11966321; IEA; ISO
- Xrcc6 (X-ray repair cross complementing 6): acts upstream of or within, ISO | involved in, TAS PMID:11966321

Genes annotated directly: involved in, IBA; IEA; ISO (4):
Atr Cnot12 Eme1 Eme2

Genes annotated directly: acts upstream of or within, ISO (10):
Bend2 Dclre1c Endod1 Esco2 Marf1 Msh2 Parp3 Rad21l1 Rad54l Tp53

Genes annotated directly: involved in, ISO (15):
Brca1, Sirt6, Eya1, Xrcc1, Exd2, Apbb1, Tdp1, Chek2, Hpf1, Atm, Cdca5, Hells, Plk1, Wrn, Eya3

Genes annotated directly: involved in, IBA (7):
- LOC102557137 (E3 ubiquitin-protein ligase RNF168-like)
- Rnf169 (ring finger protein 169)
- Mpnd (MPN domain containing)
- Rec8 (REC8 meiotic recombination protein)
- Zgrf1 (zinc finger, GRF-type containing 1)
- Poln (DNA polymerase nu)
- Haus3 (HAUS augmin-like complex, subunit 3)

Genes annotated directly: involved in, IEA; ISO (10):
Actr5, Csnk2a2, Dtx3l, Ino80, Lig3, Meioc, Mus81, Parp9, Polq, Setx

Genes annotated directly: involved in, ISS; IBA; ISO (6):
- Brcc3 (BRCA1/BRCA2-containing complex subunit 3)
- Csnk2a1 (casein kinase 2 alpha 1)
- Tdp2 (tyrosyl-DNA phosphodiesterase 2)
- Babam2 (BRISC and BRCA1 A complex member 2)
- Babam1 (BRISC and BRCA1 A complex member 1)
- Mta1 (metastasis associated 1)

Further genes annotated to more specific terms (155):
Paxx, Setmar, Rfwd3, Kdm2a, Tonsl, H2ac12, Dna2, Rnf138l1, Ercc6, Spo11, Helq, Zmynd8, H2ac4, Dclre1b, Spidr, Blm, Chd4, Rpa3l1, Prdm9, Rad51d, Rad54b, Hus1, H2ac23, Mlh1, Nsmce2,
Fancm, Hist1h2ai, Epc1, Smarcad1, Nucks1, H2ac10, Nsmce1, Hmgb2, Wdr48, H2aj, Hsf2bp, Rpa1, Lmna, H2ac25, Polb, Zcwpw1, Ap5s1, Aste1, Brme1, LOC120093168, Morc2b, Hist1h2an, Hmces, Nabp1, Smarcal1,
Uvrag, Ercc5, Fancd2, Mcm9, Rad51ap1, hist1h2ail2, Rad52, Pogz, Slc25a16, Cyren, Kdm4d, Polm, Ercc4, Smc5, Dntt, Ube2n, Yy1, Ints3, Ercc4l1, Fancb, H2ac20, Cdc7, Tp53bp1, Rmi2, Dmc1,
Aunip, Pnkp, Iffo1, Rbbp8, Mms22l, Hist2h2aa2, Poll, Topbp1, Mbtd1, Recql, Psmd14, Kash5, Slx4, Hist1h2ac, Recql5, Hist1h2ah, Rad51b, Zfyve26, Prpf19, Brip1, H2ax, Terb1, Slx1b, Mcm4, Gins4,
Gen1, Zbtb7a, Ap5z1, Rpa3, Swsap1, Ercc6l2, Fignl1, Htatsf1, Mcm2, Ppp4c, Hmgb2l1, Rhno1, Hmgb2l2, Mcm3, Ube2v2, Rpa2, Zswim7, Mcm8, Ankle1, Hist1h2al1, Top3a, Morf4l1, Rnf138, Rad51c, Sfr1,
Hist1h2af, Rev3l, Pola1, H2ac1, H2ac18, Dclre1a, Gins2, Meiob, Xrcc3, Lig1, H2ac21, Firrm, Inip, Mcmdc2, Fan1, LOC100910554, Swi5, Brd9, Rmi1, Sem1, Rad51, Sfpq, Nabp2, Xrcc2, Majin,
Six6os1, Terb2, Ercc8, Palb2, Samhd1
